Organism: Homo sapiens
Source: Enrichr library ProteomicsDB 2020
Set type: proteins with high abundance in a cell line or tissue by mass spectrometry
Resource: https://www.proteomicsdb.org/

Genes (207):
LMCD1, FABP3, YIPF3, HBD, PRDX2, CPS1, CSRP1, IGFBP7, LCN2, CBFA2T2, PLIN2, SERPINA1, APOH, SCPEP1, C5, IGKC, SERPINA7, ALDH1L2, CAT, IFITM3, POLI, USP40, C4BPA, SREBF2, COL18A1,
FBLN2, TYMP, NBEAL1, ADAT1, BNIP2, IMPACT, TTC21B, HSPG2, JCHAIN, LARP6, PGM5, A2M, PHF21A, IGHA1, C9, PHF12, ITSN1, CLEC3B, ITGA1, SIK2, MSRB3, NAPSA, CTHRC1, DYSF, SNX14,
SNCG, VCAN, FAAP100, APOD, SENP6, LPIN2, PLG, TNRC6C, IGLV4-3, ARHGAP39, CEP164, GC, ALAD, ANK2, AHDC1, ADSS1, LUM, CD163, SERPIND1, TBC1D8, SAPCD2, IGLL5, ZBTB2, MANSC1, IGHV3-20,
ARHGAP31, CFH, BARD1, HPX, ITIH4, IGHG1, ITIH1, TF, HBB, PLXDC2, IGHA2, RBKS, CSPP1, ANK1, A1BG, NNMT, CYBRD1, KDM6A, ENG, HAGH, APOE, HRG, FBP2, TTR, IGKV1-6,
CP, SUSD2, POSTN, NMRK1, TRERF1, SELENOM, HNMT, PLTP, LPP, UTRN, GPNMB, APOB, COL14A1, IGHG4, DCLK1, LATS1, HP, CTSD, CFB, METAP2, FBN1, ACP2, F2, HGFAC, SORBS3,
CASZ1, STARD13, CDT1, CASP14, IGLV3-1, TNS1, TBX3, CYB5A, BAZ1B, TNRC18, GTF2IRD1, XPR1, PIK3C2B, CTSB, APOC3, SEMA4B, C3, MYH11, HSPB6, RGL2, FBLN1, RNF123, BPGM, ORM1, TGFBI,
ACE, PDLIM3, MUC1, AMBP, PLXNA2, ASAH1, CES1, IGHM, HBA2, ABCA3, LYST, LIPA, SERPINA3, SELENBP1, NAAA, STAB1, CD81, BLVRB, SERPINF1, ITIH2, P2RX4, KNG1, FBXO11, SMARCAL1, BCOR,
OR1M1, ITGB8, AZGP1, BCAM, APOC2, TPP1, CASP10, C1R, GSTT1, AFM, SERPINF2, MAOA, CA2, APOA1, HTRA1, SERPINC1, TMT1A, ALB, GLS2, SOD3, EFEMP1, PSAP, CA1, IGHG3, COPZ2,
SLC4A1, HLA-DPA1, EPC1, PCOLCE, LMTK2, TAGLN, TPPP3

Set: Lung non-small lung cancer BTO:0002553 P005585-I
